FOXA3 (Homo sapiens): relations recorded in curated interaction databases

FOXA3 interacts with ACSL4 (IntAct/BioGRID) [PMID 25609649]; ADAR (IntAct/BioGRID) [PMID 25609649]; AKAP8 (IntAct/BioGRID) [PMID 25609649]; ALB (IntAct/BioGRID) [PMID 25609649]; ALX4 (IntAct/BioGRID) [PMID 20211142]; ARMC6 (IntAct/BioGRID) [PMID 25609649]; BARX1 (IntAct/BioGRID) [PMID 25609649]; CHAT (IntAct) [PMID 32814053]; CORO1A (IntAct/BioGRID) [PMID 28514442, 33961781]; DDX39A (IntAct/BioGRID) [PMID 25609649]; DSP (IntAct/BioGRID) [PMID 25609649]; ERAL1 (IntAct/BioGRID) [PMID 25609649]; FEN1 (IntAct/BioGRID) [PMID 25609649]; FGFR3 (IntAct) [PMID 32814053]; FOXA1 (IntAct/BioGRID) [PMID 25609649]; FOXP3 (IntAct/BioGRID) [PMID 25609649]; FUBP3 (IntAct/BioGRID) [PMID 25609649]; HDAC2 (IntAct/BioGRID) [PMID 25609649]; HELLS (IntAct/BioGRID) [PMID 25609649]; HIC2 (IntAct/BioGRID) [PMID 25609649]; HMGB1 (HPRD) [PMID 11748221]; HOXD13 (IntAct/BioGRID) [PMID 25609649]; KHDRBS2 (IntAct/BioGRID) [PMID 28514442, 33961781]; KLF16 (IntAct/BioGRID) [PMID 25609649]; LGALS3BP (IntAct/BioGRID) [PMID 25609649].
FOXA3 interacts with LMNB2 (IntAct/BioGRID) [PMID 25609649]; MAP2K3 (IntAct/BioGRID) [PMID 25609649]; MCM4 (IntAct/BioGRID) [PMID 25609649]; NCAPG (IntAct/BioGRID) [PMID 25609649]; NR2F1 (IntAct/BioGRID) [PMID 25609649]; NSF (IntAct/BioGRID) [PMID 25609649]; NUP107 (IntAct/BioGRID) [PMID 25609649]; P3H4 (BioGRID) [PMID 25609649]; P4HA1 (IntAct/BioGRID) [PMID 25609649]; PANK4 (IntAct/BioGRID) [PMID 25609649]; PPARA (IntAct/BioGRID) [PMID 21988832]; RALY (IntAct/BioGRID) [PMID 25609649]; RB1 (IntAct/BioGRID) [PMID 25609649]; RMDN3 (IntAct/BioGRID) [PMID 25609649]; RPA2 (IntAct/BioGRID) [PMID 25609649]; RPA3 (IntAct/BioGRID) [PMID 25609649]; SATB2 (IntAct/BioGRID) [PMID 25609649]; SMPD4 (IntAct/BioGRID) [PMID 25609649]; ST3GAL2 (IntAct/BioGRID) [PMID 28514442, 33961781]; STAT1 (IntAct/BioGRID) [PMID 25609649]; STOM (IntAct/BioGRID) [PMID 25609649]; TLE1 (IntAct/BioGRID) [PMID 20211142]; TLE2 (IntAct/BioGRID) [PMID 20211142]; TLE3 (IntAct/BioGRID) [PMID 25609649]; TOMM40 (IntAct/BioGRID) [PMID 25609649].
FOXA3 interacts with TP53 (IntAct/BioGRID) [PMID 25609649]; WRNIP1 (IntAct/BioGRID) [PMID 25609649]; ZBTB33 (IntAct/BioGRID) [PMID 25609649].